H2AC4 (Homo sapiens): relations recorded in curated interaction databases

H2AC4 interacts with AATF (BioGRID) [PMID 27248496]; ABHD5 (IntAct/BioGRID) [PMID 30021884]; ACE2 (BioGRID) [PMID 35792074, 36057605]; ACO1 (BioGRID) [PMID 22863883]; ACTR2 (BioGRID) [PMID 22863883]; ACTR5 (IntAct/BioGRID) [PMID 27248496, 29643506]; ACTR8 (BioGRID) [PMID 27248496]; ADGB (IntAct/BioGRID) [PMID 30021884]; AGO2 (IntAct) [PMID 17932509]; AGO4 (IntAct) [PMID 19167051]; AIMP2 (BioGRID) [PMID 35546148]; ALMS1 (IntAct/BioGRID) [PMID 30021884]; ANAPC1 (BioGRID) [PMID 27248496, 33961781]; ANAPC11 (BioGRID) [PMID 32076268]; ANAPC4 (BioGRID) [PMID 33961781]; ANAPC5 (BioGRID) [PMID 27248496, 33961781]; ANAPC7 (BioGRID) [PMID 27248496]; ANKHD1 (BioGRID) [PMID 33961781]; ANP32E (BioGRID) [PMID 27248496, 33961781]; AP2B1 (BioGRID) [PMID 27248496]; AP3B1 (BioGRID) [PMID 27248496]; APLF (BioGRID) [PMID 33961781]; APOBEC3C (BioGRID) [PMID 27248496, 33961781]; ARID1A (BioGRID) [PMID 27248496]; ARID2 (BioGRID) [PMID 27248496].
H2AC4 interacts with ARID5B (BioGRID) [PMID 33961781]; ATAD5 (BioGRID) [PMID 27248496]; ATP1A1 (BioGRID) [PMID 27248496]; ATP2B1 (IntAct/BioGRID) [PMID 30021884]; ATP2B3 (IntAct/BioGRID) [PMID 30021884]; ATRX (BioGRID) [PMID 23329831, 27248496]; AURKB (BioGRID) [PMID 31586073]; BAP1 (BioGRID) [PMID 26416890, 30349006, 35446349, 35637285]; BARD1 (BioGRID) [PMID 33589814, 34321663]; BAZ1A (BioGRID) [PMID 27248496]; BCAR1 (BioGRID) [PMID 33001583]; BCAS2 (BioGRID) [PMID 33961781]; BCL7A (BioGRID) [PMID 27248496]; BLM (BioGRID) [PMID 27248496]; BMI1 (IntAct/BioGRID) [PMID 26468281, 27832544, 29386386, 33589814, 34316702]; BOP1 (BioGRID) [PMID 27248496]; BRCA1 (BioGRID) [PMID 25131202, 25355358, 29367421, 32092106, 33589814, 34321665]; BRD2 (BioGRID) [PMID 27248496]; BRD4 (BioGRID) [PMID 32416067, 33567268]; BRIX1 (BioGRID) [PMID 27248496]; BRMS1L (BioGRID) [PMID 27248496]; C16orf87 (BioGRID) [PMID 33961781]; CALM1 (BioGRID) [PMID 27248496]; CALM2 (BioGRID) [PMID 27248496]; CALM3 (BioGRID) [PMID 27248496].
H2AC4 interacts with CAMK2A (IntAct/BioGRID) [PMID 31980649]; CAMK2D (BioGRID) [PMID 27248496]; CAND1 (BioGRID) [PMID 21145461]; CBX1 (IntAct/BioGRID) [PMID 21888893, 27248496]; CBX2 (IntAct/BioGRID) [PMID 21282530]; CBX4 (BioGRID) [PMID 21282530]; CBX6 (IntAct/BioGRID) [PMID 21282530]; CBX8 (IntAct/BioGRID) [PMID 21282530, 27248496]; CCDC86 (BioGRID) [PMID 27248496, 33961781]; CCDC97 (BioGRID) [PMID 27248496]; CCND2 (BioGRID) [PMID 27371349]; CCT2 (BioGRID) [PMID 27248496]; CD2AP (BioGRID) [PMID 27248496]; CDC16 (BioGRID) [PMID 27248496]; CDC23 (BioGRID) [PMID 27248496, 33961781]; CDK1 (BioGRID) [PMID 22539978]; CDK2 (BioGRID) [PMID 22539978]; CDY2A (IntAct/BioGRID) [PMID 24981860]; CDY2B (IntAct/BioGRID) [PMID 24981860]; CDYL (BioGRID) [PMID 33961781]; CENPA (IntAct/DIP/BioGRID) [PMID 20080577, 21743476, 24530302]; CENPV (BioGRID) [PMID 27248496]; CES2 (IntAct/BioGRID) [PMID 30021884]; CETN2 (BioGRID) [PMID 27248496, 33961781]; CFDP1 (IntAct/BioGRID) [PMID 24981860, 33961781].
H2AC4 interacts with CHD2 (BioGRID) [PMID 27248496]; CHD3 (BioGRID) [PMID 27248496]; CHD4 (BioGRID) [PMID 32251276]; CHD8 (BioGRID) [PMID 27248496]; CHD9 (BioGRID) [PMID 27248496]; CIT (BioGRID) [PMID 31586073]; CIZ1 (BioGRID) [PMID 27248496]; CKAP4 (BioGRID) [PMID 34079125]; CLSPN (BioGRID) [PMID 33961781]; COMMD4 (BioGRID) [PMID 33875784]; COPB1 (BioGRID) [PMID 27248496]; COPE (BioGRID) [PMID 27248496]; COPS5 (BioGRID) [PMID 21145461]; COQ2 (IntAct/BioGRID) [PMID 29128334]; COX15 (IntAct/BioGRID) [PMID 29128334]; CREBBP (BioGRID) [PMID 12665567]; CSE1L (BioGRID) [PMID 27248496]; CTCF (BioGRID) [PMID 27248496, 33961781]; CUEDC1 (BioGRID) [PMID 33961781]; CUL1 (BioGRID) [PMID 21145461]; CUL4A (BioGRID) [PMID 21145461]; CUL4B (BioGRID) [PMID 21145461]; CUL5 (BioGRID) [PMID 21145461]; CXXC1 (BioGRID) [PMID 33961781]; DAP3 (BioGRID) [PMID 33961781].
H2AC4 interacts with DAXX (BioGRID) [PMID 27248496]; DBN1 (BioGRID) [PMID 27248496]; DDB1 (IntAct/BioGRID) [PMID 27248496, 31142837]; DDB2 (IntAct/BioGRID) [PMID 27248496, 31142837]; DDX1 (BioGRID) [PMID 27248496]; DDX18 (BioGRID) [PMID 27248496, 33961781]; DDX21 (BioGRID) [PMID 27248496, 33961781]; DDX23 (BioGRID) [PMID 27248496]; DDX24 (BioGRID) [PMID 27248496, 35864588]; DDX27 (BioGRID) [PMID 27248496, 33961781]; DDX3X (IntAct) [PMID 22810585]; DDX41 (BioGRID) [PMID 27248496]; DDX50 (BioGRID) [PMID 27248496, 33961781]; DDX52 (BioGRID) [PMID 27248496]; DDX54 (BioGRID) [PMID 27248496]; DHFR2 (BioGRID) [PMID 34079125]; DHX36 (BioGRID) [PMID 33961781]; DHX57 (BioGRID) [PMID 33961781]; DHX9 (BioGRID) [PMID 27248496]; DKC1 (BioGRID) [PMID 27248496, 33961781]; DLD (IntAct/BioGRID) [PMID 29128334]; DLST (IntAct/BioGRID) [PMID 29128334]; DNAH5 (IntAct/BioGRID) [PMID 30021884]; DNAJA1 (BioGRID) [PMID 27248496]; DNAJA2 (BioGRID) [PMID 27248496].
H2AC4 interacts with DNAJC9 (BioGRID) [PMID 27248496]; DNM1L (IntAct/BioGRID) [PMID 29128334]; DNM2 (BioGRID) [PMID 27248496]; DNTTIP1 (BioGRID) [PMID 27248496]; DTX3L (BioGRID) [PMID 35037691]; DYNC1LI1 (BioGRID) [PMID 27248496]; DZIP3 (BioGRID) [PMID 18206970]; E2F1 (BIND) [PMID 11799066]; E2F4 (BIND) [PMID 11799066]; EBNA1BP2 (BioGRID) [PMID 27248496]; EDC4 (BioGRID) [PMID 27248496]; EEA1 (BioGRID) [PMID 27248496]; EEF1A1 (IntAct/BioGRID) [PMID 30021884]; EHD4 (BioGRID) [PMID 22863883]; EID1 (BioGRID) [PMID 11964378]; EIF2AK2 (BioGRID) [PMID 20484669]; EIF3E (BioGRID) [PMID 27248496]; EIF6 (BioGRID) [PMID 27248496]; ELK4 (IntAct/BioGRID) [PMID 31980649]; EP300 (BioGRID) [PMID 8945521, 11830591, 11884585, 11983172, 14585496, 14752096 and 2 more]; EP400 (IntAct/BioGRID) [PMID 30021884]; EPAS1 (IntAct/BioGRID) [PMID 24981860]; EPB41L2 (BioGRID) [PMID 27248496]; EPB41L5 (BioGRID) [PMID 33961781]; EPPK1 (BioGRID) [PMID 27248496].
H2AC4 interacts with EPRS1 (BioGRID) [PMID 27248496]; ERCC6 (IntAct/BioGRID) [PMID 11003660, 30021884]; EXOC2 (BioGRID) [PMID 27248496]; EXOC3 (BioGRID) [PMID 27248496]; EXOC4 (BioGRID) [PMID 27248496]; EXOC7 (BioGRID) [PMID 27248496]; EZH2 (BioGRID) [PMID 24457600, 27248496, 33479123]; FAM111A (BioGRID) [PMID 33961781]; FANCD2 (BioGRID) [PMID 22828868]; FBL (BioGRID) [PMID 27248496]; FLNC (IntAct/BioGRID) [PMID 30021884]; FTSJ3 (BioGRID) [PMID 27248496]; FXR2 (BioGRID) [PMID 27248496]; GABARAP (IntAct) [PMID 20562859]; GABARAPL1 (IntAct) [PMID 20562859]; GABARAPL2 (IntAct) [PMID 20562859]; GADD45GIP1 (BioGRID) [PMID 33961781]; GAPDH (IntAct/BioGRID) [PMID 30021884]; GINS1 (BioGRID) [PMID 33961781]; GINS3 (BioGRID) [PMID 33961781]; GINS4 (BioGRID) [PMID 33961781]; GLYR1 (BioGRID) [PMID 27248496]; GON4L (BioGRID) [PMID 27248496, 33961781]; GTF2I (BioGRID) [PMID 27248496]; GTF3C1 (BioGRID) [PMID 27248496].
H2AC4 interacts with GTF3C3 (BioGRID) [PMID 27248496]; GTF3C4 (BioGRID) [PMID 27248496]; H1-0 (IntAct/BioGRID) [PMID 30021884]; H1-1 (IntAct/BioGRID) [PMID 30021884]; H1-10 (BioGRID) [PMID 27248496]; H1-2 (IntAct/BioGRID) [PMID 27248496, 30021884]; H1-5 (IntAct/BioGRID) [PMID 30021884]; H1-6 (BioGRID) [PMID 33961781]; H2AC11 (BioGRID) [PMID 33961781]; H2AC13 (BioGRID) [PMID 33961781]; H2AC15 (BioGRID) [PMID 33961781]; H2AC16 (BioGRID) [PMID 33961781]; H2AC17 (BioGRID) [PMID 33961781]; H2AC18 (BioGRID) [PMID 27248496]; H2AC19 (BioGRID) [PMID 27248496]; H2AC20 (BioGRID) [PMID 33961781]; H2AC21 (BioGRID) [PMID 27248496, 33961781]; H2AC25 (BioGRID) [PMID 27248496]; H2AX (BioGRID) [PMID 27248496]; H2AZ1 (BioGRID) [PMID 27248496, 33961781]; H2BC11 (IntAct/DIP/BioGRID) [PMID 20498094, 21743476, 27248496, 29643506, 30287617, 30733384 and 2 more]; H2BC12 (BioGRID) [PMID 27248496, 33961781]; H2BC12L (IntAct/BioGRID) [PMID 30021884]; H2BC13 (IntAct/BioGRID) [PMID 30021884]; H2BC14 (IntAct/BioGRID) [PMID 30021884].
H2AC4 interacts with H2BC15 (IntAct/BioGRID) [PMID 30021884, 32296183]; H2BC17 (BioGRID) [PMID 27248496, 33961781]; H2BC18 (IntAct/BioGRID) [PMID 30021884]; H2BC20P (IntAct/BioGRID) [PMID 30021884]; H2BC21 (IntAct/BioGRID) [PMID 30021884]; H2BC3 (BioGRID) [PMID 22828868, 33875784, 35938192]; H2BC5 (IntAct/BioGRID) [PMID 27248496, 30021884, 33961781]; H2BC9 (IntAct/BioGRID) [PMID 30021884]; H3-3A (IntAct/BioGRID) [PMID 27248496, 30021884, 30287617, 30733384]; H3-3B (IntAct/BioGRID) [PMID 27248496, 30021884, 30287617, 30733384]; H3-4 (IntAct/DIP/BioGRID) [PMID 20498094, 30021884]; H3-7 (BioGRID) [PMID 30021884, 33961781]; H3C1 (IntAct/DIP/BioGRID) [PMID 20080577, 20498094, 21743476, 23415232, 27248496, 29643506 and 2 more]; H3C10 (IntAct/DIP/BioGRID) [PMID 20080577, 20498094, 21743476, 23415232, 27248496, 29643506 and 2 more]; H3C11 (IntAct/DIP/BioGRID) [PMID 20080577, 20498094, 21743476, 23415232, 27248496, 29643506 and 2 more]; H3C12 (IntAct/DIP/BioGRID) [PMID 20080577, 20498094, 21743476, 23415232, 27248496, 29643506 and 2 more]; H3C13 (IntAct/BioGRID) [PMID 27248496, 29104064, 30021884]; H3C14 (IntAct/BioGRID) [PMID 27248496, 29104064, 30021884]; H3C15 (IntAct/BioGRID) [PMID 27248496, 29104064, 30021884]; H3C2 (IntAct/DIP/BioGRID) [PMID 20080577, 20498094, 21743476, 23415232, 27248496, 29643506 and 2 more]; H3C3 (IntAct/DIP/BioGRID) [PMID 20080577, 20498094, 21743476, 23415232, 27248496, 29643506 and 2 more]; H3C4 (IntAct/DIP/BioGRID) [PMID 20080577, 20498094, 21743476, 23415232, 27248496, 29643506 and 2 more]; H3C6 (IntAct/DIP/BioGRID) [PMID 20080577, 20498094, 21743476, 23415232, 27248496, 29643506 and 2 more]; H3C7 (IntAct/DIP/BioGRID) [PMID 20080577, 20498094, 21743476, 23415232, 27248496, 29643506 and 2 more]; H3C8 (IntAct/DIP/BioGRID) [PMID 20080577, 20498094, 21743476, 23415232, 27248496, 29643506 and 2 more].
H2AC4 interacts with H4C1 (IntAct/DIP/BioGRID) [PMID 20498094, 21743476, 27248496, 29643506, 30021884, 30287617 and 3 more]; H4C11 (IntAct/DIP/BioGRID) [PMID 20498094, 21743476, 27248496, 29643506, 30021884, 30287617 and 3 more]; H4C12 (IntAct/DIP/BioGRID) [PMID 20498094, 21743476, 27248496, 29643506, 30021884, 30287617 and 3 more]; H4C13 (IntAct/DIP/BioGRID) [PMID 20498094, 21743476, 27248496, 29643506, 30021884, 30287617 and 3 more]; H4C14 (IntAct/DIP/BioGRID) [PMID 20498094, 21743476, 27248496, 29643506, 30021884, 30287617 and 3 more]; H4C15 (IntAct/DIP/BioGRID) [PMID 20498094, 21743476, 27248496, 29643506, 30021884, 30287617 and 3 more]; H4C16 (IntAct/DIP/BioGRID) [PMID 20498094, 21743476, 27248496, 29643506, 30021884, 30287617 and 3 more]; H4C2 (IntAct/DIP/BioGRID) [PMID 20498094, 21743476, 27248496, 29643506, 30021884, 30287617 and 3 more]; H4C3 (IntAct/DIP/BioGRID) [PMID 20498094, 21743476, 27248496, 29643506, 30021884, 30287617 and 3 more]; H4C4 (IntAct/DIP/BioGRID) [PMID 20498094, 21743476, 27248496, 29643506, 30021884, 30287617 and 3 more]; H4C5 (IntAct/DIP/BioGRID) [PMID 20498094, 21743476, 27248496, 29643506, 30021884, 30287617 and 3 more]; H4C6 (IntAct/DIP/BioGRID) [PMID 20498094, 21743476, 27248496, 29643506, 30021884, 30287617 and 3 more]; H4C8 (IntAct/DIP/BioGRID) [PMID 20498094, 21743476, 27248496, 29643506, 30021884, 30287617 and 3 more]; H4C9 (IntAct/DIP/BioGRID) [PMID 20498094, 21743476, 27248496, 29643506, 30021884, 30287617 and 3 more]; HCFC1 (IntAct/BioGRID) [PMID 30021884]; HDAC1 (BioGRID) [PMID 27248496]; HDAC6 (BioGRID) [PMID 35676659]; HEXIM1 (BioGRID) [PMID 29845934]; HIRA (BioGRID) [PMID 33961781]; HIRIP3 (BioGRID) [PMID 27248496]; HLA-B (IntAct) [PMID 30021884]; HLTF (BioGRID) [PMID 27248496, 33961781]; HMCES (BioGRID) [PMID 33961781]; HMG20A (BioGRID) [PMID 27248496]; HMGA1 (IntAct/BioGRID) [PMID 30021884].
H2AC4 interacts with HMGN1 (IntAct/BioGRID) [PMID 30021884]; HMGN2 (IntAct/BioGRID) [PMID 30021884]; HNRNPA0 (BioGRID) [PMID 27248496]; HNRNPA1 (BioGRID) [PMID 22863883, 25324306]; HNRNPA2B1 (BioGRID) [PMID 22863883, 27248496]; HNRNPAB (BioGRID) [PMID 27248496]; HNRNPC (BioGRID) [PMID 27248496]; HNRNPD (BioGRID) [PMID 26318153, 27248496]; HNRNPK (IntAct) [PMID 30021884]; HNRNPUL1 (BioGRID) [PMID 27248496]; HP1BP3 (IntAct/BioGRID) [PMID 30021884, 33961781]; HSD17B10 (IntAct/BioGRID) [PMID 29128334]; HSPA1A (BioGRID) [PMID 27248496]; HSPA1B (BioGRID) [PMID 27248496]; HSPA4L (BioGRID) [PMID 27248496]; HSPA7 (BioGRID) [PMID 27248496]; HSPA8 (BioGRID) [PMID 32687490]; HSPH1 (BioGRID) [PMID 27248496]; HUWE1 (BioGRID) [PMID 25147182]; HYPK (IntAct/BioGRID) [PMID 24981860]; IARS1 (BioGRID) [PMID 27248496]; IDE (IntAct/BioGRID) [PMID 30021884]; IMPDH2 (BioGRID) [PMID 34079125]; INO80 (IntAct/BioGRID) [PMID 27248496, 29643506]; INO80B (IntAct) [PMID 29643506].
H2AC4 interacts with IPO5 (BioGRID) [PMID 27248496]; IPO9 (BioGRID) [PMID 33961781]; ITGA4 (BioGRID) [PMID 22623428]; JUN (IntAct) [PMID 25609649]; KAT2A (BioGRID) [PMID 18469533]; KAT2B (BioGRID) [PMID 10891493, 11830591, 12813456]; KAT5 (BioGRID) [PMID 27153538]; KAT7 (BioGRID) [PMID 27248496]; KDM1A (BioGRID) [PMID 34079125]; KIF11 (BioGRID) [PMID 27248496]; KIF14 (BioGRID) [PMID 31586073]; KIF18B (BioGRID) [PMID 27248496]; KIF20A (BioGRID) [PMID 27248496, 31586073]; KIF22 (BioGRID) [PMID 27248496]; KMT2A (BioGRID) [PMID 27248496]; KNOP1 (BioGRID) [PMID 33961781]; KPNA4 (IntAct) [PMID 22810585]; KPNA6 (BioGRID) [PMID 27248496]; KRI1 (BioGRID) [PMID 33961781]; KRR1 (BioGRID) [PMID 27248496, 33961781]; KRT18 (BioGRID) [PMID 27248496]; KRT19 (BioGRID) [PMID 27248496]; KRT8 (BioGRID) [PMID 27248496]; LARP7 (BioGRID) [PMID 26725010, 29845934, 33961781]; LARS1 (BioGRID) [PMID 27248496].
H2AC4 interacts with LIG3 (BioGRID) [PMID 27248496, 33961781]; LMNA (IntAct/BioGRID) [PMID 30021884, 30419336]; LOXL2 (BioGRID) [PMID 31409639]; LRPPRC (BioGRID) [PMID 27248496]; LRRC27 (IntAct/BioGRID) [PMID 30021884]; LRWD1 (BioGRID) [PMID 27248496]; LTV1 (BioGRID) [PMID 33961781]; LUC7L (BioGRID) [PMID 27248496, 33961781]; LYAR (BioGRID) [PMID 27248496]; MACROH2A1 (BioGRID) [PMID 25417162, 27248496, 33961781]; MACROH2A2 (BioGRID) [PMID 33961781]; MAP4K1 (BioGRID) [PMID 17895239]; MAPK1 (BioGRID) [PMID 19847302]; MAPK3 (BioGRID) [PMID 19847302]; MAPT (IntAct) [PMID 32812023]; MAZ (BioGRID) [PMID 27248496]; MCM2 (BioGRID) [PMID 25963833, 27248496, 30104407, 33961781]; MCM4 (BioGRID) [PMID 27248496, 33961781]; MCM5 (BioGRID) [PMID 25963833]; MCM6 (BioGRID) [PMID 27248496, 33961781]; MCM7 (BioGRID) [PMID 27248496]; MDN1 (BioGRID) [PMID 27248496]; MEPCE (BioGRID) [PMID 29845934]; METTL14 (BioGRID) [PMID 36597993]; MICAL1 (BioGRID) [PMID 33961781].
H2AC4 interacts with MICALL2 (BioGRID) [PMID 36307841]; MIDEAS (BioGRID) [PMID 27248496]; MIER1 (BioGRID) [PMID 33961781]; MIER3 (BioGRID) [PMID 33961781]; MMS22L (BioGRID) [PMID 33961781]; MOV10 (BioGRID) [PMID 22658674]; MPG (BioGRID) [PMID 27248496]; MPHOSPH10 (BioGRID) [PMID 33961781]; MRPL10 (BioGRID) [PMID 33961781]; MRPL16 (BioGRID) [PMID 33961781]; MRPL17 (BioGRID) [PMID 33961781]; MRPL18 (BioGRID) [PMID 33961781]; MRPL27 (BioGRID) [PMID 33961781]; MRPL48 (BioGRID) [PMID 33961781]; MRPL57 (BioGRID) [PMID 33961781]; MSH3 (BioGRID) [PMID 33961781]; MYB (BioGRID) [PMID 29954426]; MYBBP1A (BioGRID) [PMID 27248496]; MYC (IntAct) [PMID 21150319]; MYH10 (BioGRID) [PMID 27248496]; MYLK2 (IntAct/BioGRID) [PMID 31980649]; MYSM1 (BioGRID) [PMID 32466590]; NAP1L1 (BioGRID) [PMID 27248496, 33961781]; NAP1L4 (BioGRID/HPRD) [PMID 9325046, 27248496, 33961781]; NCAPG (BioGRID) [PMID 27248496].
H2AC4 interacts with NCAPH (BioGRID) [PMID 27248496]; NEDD8 (BioGRID) [PMID 21145461]; NEK4 (IntAct/BioGRID) [PMID 25798074]; NFKB1 (IntAct) [PMID 25609649]; NFX1 (BioGRID) [PMID 17267499]; NIP7 (BioGRID) [PMID 27248496]; NMT2 (IntAct/BioGRID) [PMID 30021884]; NOC2L (BioGRID) [PMID 27248496]; NOC3L (BioGRID) [PMID 27248496]; NOL10 (BioGRID) [PMID 27248496]; NOL12 (IntAct/BioGRID) [PMID 30021884]; NOP16 (BioGRID) [PMID 33961781]; NOP56 (BioGRID) [PMID 27248496]; NOP58 (BioGRID) [PMID 27248496]; NPM1 (BioGRID) [PMID 34079125]; NR2C2 (BioGRID) [PMID 30463901]; NUMA1 (BioGRID) [PMID 27248496]; NXF1 (BioGRID) [PMID 22658674]; OR56A3 (IntAct/BioGRID) [PMID 30021884]; ORC3 (BioGRID) [PMID 27248496]; PABPC4 (BioGRID) [PMID 27248496]; PARK7 (IntAct/BioGRID) [PMID 29128334]; PARN (BioGRID) [PMID 27248496]; PARP1 (BioGRID) [PMID 27248496, 33961781]; PARP2 (BioGRID) [PMID 27248496, 33961781].
H2AC4 interacts with PBRM1 (BioGRID) [PMID 27248496]; PCGF1 (BioGRID) [PMID 18460542, 29386386]; PDCD11 (BioGRID) [PMID 27248496]; PDHA1 (IntAct/BioGRID) [PMID 29128334]; PDS5B (BioGRID) [PMID 27248496]; PELP1 (BioGRID) [PMID 27248496, 33961781]; PES1 (BioGRID) [PMID 27248496]; PHB1 (BioGRID) [PMID 27025967]; PHC2 (BioGRID) [PMID 27248496]; PHF14 (BioGRID) [PMID 27248496, 33961781]; PHF6 (BioGRID) [PMID 27248496]; PHTF1 (IntAct/BioGRID) [PMID 30021884]; PINK1 (BioGRID) [PMID 31300519]; PIP5K1A (BioGRID) [PMID 27248496]; PLK4 (IntAct/BioGRID) [PMID 24981860]; PNKP (BioGRID) [PMID 27248496]; POGZ (BioGRID) [PMID 27248496]; POLDIP3 (BioGRID) [PMID 27248496]; POLH (BioGRID) [PMID 31586398]; POLR1A (BioGRID) [PMID 27248496]; POLR3F (BioGRID) [PMID 33961781]; POP1 (BioGRID) [PMID 27248496]; POU2F1 (BioGRID) [PMID 27465491]; PPAN (BioGRID) [PMID 27248496]; PPM1B (IntAct/BioGRID) [PMID 27880917].
H2AC4 interacts with PPM1G (IntAct/BioGRID) [PMID 27248496, 28330616, 33961781, 35271311]; PPP1CB (BioGRID) [PMID 27248496]; PPP1CC (BioGRID) [PMID 27248496]; PPP1R26 (IntAct/BioGRID) [PMID 30021884]; PRC1 (BioGRID) [PMID 31586073]; PRDM10 (BioGRID) [PMID 33961781]; PRDM13 (IntAct/BioGRID) [PMID 24981860]; PRKACB (BioGRID) [PMID 34244791]; PRKCB (IntAct/BioGRID) [PMID 31980649]; PRKDC (BioGRID) [PMID 27248496]; PRMT5 (BioGRID) [PMID 30082494, 35046516, 35149174]; PRP4K (BioGRID) [PMID 27248496]; PRPF3 (BioGRID) [PMID 27248496]; PRPF6 (BioGRID) [PMID 27248496]; PRRC2A (BioGRID) [PMID 27248496]; PSMD4 (BioGRID) [PMID 28988533]; PTEN (BioGRID) [PMID 26561776]; PTPN6 (BioGRID) [PMID 35938192]; PURA (BioGRID) [PMID 27248496]; PURB (BioGRID) [PMID 27248496, 33961781]; QARS1 (BioGRID) [PMID 27248496]; RACGAP1 (BioGRID) [PMID 27248496]; RAD18 (IntAct/BioGRID) [PMID 24981860, 33508099]; RAD23B (BioGRID) [PMID 27248496]; RAI1 (BioGRID) [PMID 27248496].
H2AC4 interacts with RALBP1 (IntAct/BioGRID) [PMID 31980649]; RANGAP1 (BioGRID) [PMID 27248496]; RARA (BioGRID) [PMID 34079125]; RBBP5 (BioGRID) [PMID 27248496]; RBM19 (BioGRID) [PMID 33961781]; RBM26 (BioGRID) [PMID 27248496]; RBM27 (BioGRID) [PMID 27248496]; RBM39 (BioGRID) [PMID 28302793]; RBM45 (IntAct/BioGRID) [PMID 26979993]; RCC1 (IntAct/BioGRID) [PMID 27248496, 30021884]; RECQL4 (BioGRID) [PMID 29229926]; RFC1 (BioGRID) [PMID 27248496]; RFC2 (BioGRID) [PMID 27248496]; RFC3 (BioGRID) [PMID 27248496]; RFC4 (BioGRID) [PMID 27248496]; RFC5 (BioGRID) [PMID 27248496]; RFXAP (IntAct/BioGRID) [PMID 30021884]; RHOC (BioGRID) [PMID 31871319]; RHOH (IntAct/BioGRID) [PMID 30021884]; RING1 (BioGRID) [PMID 29386386, 33589814]; RNF113A (BioGRID) [PMID 35819319]; RNF168 (BioGRID) [PMID 19203579, 27153538, 29233925, 31376412, 31501315, 33022275 and 2 more]; RNF169 (BioGRID) [PMID 33022275]; RNF2 (BioGRID) [PMID 18460542, 25355358, 27832544, 31093962, 33589814, 34321665]; RNF20 (BioGRID) [PMID 37633270].
H2AC4 interacts with RNF40 (BioGRID) [PMID 37633270]; RNF8 (BioGRID) [PMID 33710666]; RNLS (IntAct) [PMID 30456273]; RPA1 (BioGRID) [PMID 27248496]; RPA2 (BioGRID) [PMID 27248496]; RPA3 (BioGRID) [PMID 27248496]; RPL17 (BioGRID) [PMID 22863883]; RPL26 (BioGRID) [PMID 33961781]; RPL26L1 (BioGRID) [PMID 33961781]; RPL3 (BioGRID) [PMID 33961781]; RPL31 (BioGRID) [PMID 33961781]; RPL36AL (BioGRID) [PMID 33961781]; RPL6 (BioGRID) [PMID 30598506]; RPS10 (BioGRID) [PMID 33961781]; RPS15 (BioGRID) [PMID 33961781]; RPS16 (BioGRID) [PMID 33961781]; RPS17 (BioGRID) [PMID 33961781]; RPS19 (BioGRID) [PMID 33961781]; RPS24 (BioGRID) [PMID 33961781]; RPS27A (BioGRID) [PMID 30021884, 33961781]; RPS3 (BioGRID) [PMID 33961781]; RPS6KA3 (IntAct/BioGRID) [PMID 31980649]; RPS7 (BioGRID) [PMID 27248496]; RRP1 (BioGRID) [PMID 27248496]; RRP12 (BioGRID) [PMID 27248496].
H2AC4 interacts with RRP1B (BioGRID) [PMID 27248496]; RSF1 (BioGRID) [PMID 33961781]; RTCB (BioGRID) [PMID 27248496]; RUVBL1 (IntAct) [PMID 29643506]; RUVBL2 (IntAct) [PMID 29643506]; RYBP (IntAct) [PMID 34316702]; SART1 (BioGRID) [PMID 27248496]; SART3 (BioGRID) [PMID 27248496, 33961781]; SCAF11 (BioGRID) [PMID 27248496]; SCML2 (BioGRID) [PMID 27248496]; SDHA (IntAct/BioGRID) [PMID 29128334]; SEC24C (IntAct/BioGRID) [PMID 27248496, 30021884]; SENP3 (BioGRID) [PMID 27248496, 33961781]; SEPTIN1 (IntAct/BioGRID) [PMID 30021884]; SETD1A (BioGRID) [PMID 27248496, 33961781]; SF3B2 (BioGRID) [PMID 33961781]; SHMT2 (BioGRID) [PMID 22658674]; SHPRH (BioGRID) [PMID 27248496]; SIRT2 (BioGRID) [PMID 35066290]; SIRT6 (BioGRID) [PMID 34244565]; SKP1 (BioGRID) [PMID 27248496]; SLC16A11 (IntAct) [PMID 28666119]; SMARCA5 (BioGRID) [PMID 27248496]; SMARCB1 (BioGRID) [PMID 27248496]; SMN1 (IntAct) [PMID 19928837].
H2AC4 interacts with SMN2 (IntAct) [PMID 19928837]; SNRPA (BioGRID) [PMID 27248496]; SNRPD3 (BioGRID) [PMID 27248496]; SNRPE (BioGRID) [PMID 27248496]; SNX18 (BioGRID) [PMID 27248496]; SOD1 (IntAct/BioGRID) [PMID 29128334]; SPATS2L (BioGRID) [PMID 33961781]; SPTAN1 (BioGRID) [PMID 27248496]; SPTBN1 (BioGRID) [PMID 27248496]; SPTY2D1 (BioGRID) [PMID 33961781]; SRP72 (BioGRID) [PMID 27248496]; SRRM1 (BioGRID) [PMID 27248496]; SS18L2 (BioGRID) [PMID 33961781]; SSBP1 (BioGRID) [PMID 27248496]; SSRP1 (BioGRID) [PMID 27248496, 33961781]; STRBP (IntAct/BioGRID) [PMID 30021884]; SUPT16H (BioGRID) [PMID 18206970, 27248496, 33961781]; SUPT5H (BioGRID) [PMID 33961781]; SUPT6H (BioGRID) [PMID 33961781]; SURF6 (BioGRID) [PMID 33961781]; SUZ12 (BioGRID) [PMID 24457600, 27248496]; SVIL (IntAct/BioGRID) [PMID 30021884]; SYNCRIP (BioGRID) [PMID 27248496]; TAF6 (BioGRID) [PMID 27248496]; TBC1D10B (BioGRID) [PMID 27248496].
H2AC4 interacts with TCF20 (BioGRID) [PMID 27248496]; TERF2 (BioGRID) [PMID 27248496]; TES (BioGRID) [PMID 28378594]; TEX10 (BioGRID) [PMID 33961781]; TFCP2 (BioGRID) [PMID 31501420]; THAP12 (BioGRID) [PMID 33961781]; TIMELESS (BioGRID) [PMID 33961781]; TIPIN (BioGRID) [PMID 33961781]; TJP1 (BioGRID) [PMID 27248496]; TKT (BioGRID) [PMID 27248496]; TNFRSF1A (IntAct) [PMID 14743216]; TNPO2 (BioGRID) [PMID 27248496]; TONSL (IntAct/BioGRID) [PMID 21113133, 27248496, 33961781]; TOP2A (BioGRID) [PMID 27248496]; TP53 (BioGRID) [PMID 27248496]; TP53BP1 (BioGRID) [PMID 33022275]; TPT1 (IntAct) [PMID 27607350]; TRIM37 (BioGRID) [PMID 27832544, 33194618]; TRIM41 (BioGRID) [PMID 33961781]; TRIM67 (BioGRID) [PMID 36215168]; TRIP12 (BioGRID) [PMID 27248496]; TRIP13 (BioGRID) [PMID 22863883]; TSPYL1 (BioGRID) [PMID 27248496]; TSPYL5 (BioGRID) [PMID 35772497]; TTN (IntAct/BioGRID) [PMID 30021884].
H2AC4 interacts with TUBA1C (BioGRID) [PMID 27248496]; TUBB (BioGRID) [PMID 27248496]; TUBG1 (BioGRID) [PMID 27248496]; TXNL4A (BioGRID) [PMID 27248496]; U2AF1 (BioGRID) [PMID 27248496]; U2AF2 (BioGRID) [PMID 27248496]; U2SURP (BioGRID) [PMID 33961781]; UBA52 (IntAct/BioGRID) [PMID 30021884]; UBB (BioGRID) [PMID 30021884]; UBC (BioGRID) [PMID 24196443, 30021884]; UBE2D3 (BioGRID) [PMID 37633270]; UBE2N (BioGRID) [PMID 34321665]; UBE3A (IntAct) [PMID 29426014]; UBQLN4 (BioGRID) [PMID 27248496]; UBR5 (BioGRID) [PMID 31586398]; UBR7 (BioGRID) [PMID 30923315]; UFL1 (BioGRID) [PMID 32545848]; UHRF1 (HPRD) [PMID 14993289]; UNC79 (IntAct/BioGRID) [PMID 30021884]; USF3 (IntAct/BioGRID) [PMID 30021884]; USP16 (BioGRID) [PMID 24013421, 36197973]; USP2 (BioGRID) [PMID 36932026]; USP22 (BioGRID) [PMID 18469533]; USP3 (BioGRID) [PMID 17980597]; USP48 (BioGRID) [PMID 27248496, 33903120].
H2AC4 interacts with USP51 (BioGRID) [PMID 30192049]; USP7 (BioGRID) [PMID 27248496]; UTP23 (BioGRID) [PMID 33961781]; UTP3 (BioGRID) [PMID 33961781]; VARS1 (BioGRID) [PMID 27248496]; VDAC1 (IntAct/BioGRID) [PMID 29128334]; VIM (BioGRID) [PMID 27248496]; VIRMA (BioGRID) [PMID 29507755]; WDR12 (BioGRID) [PMID 27248496]; WDR4 (BioGRID) [PMID 26751069]; WDR5 (BioGRID) [PMID 33022573]; WDR76 (BioGRID) [PMID 27248496, 33961781]; XPC (BioGRID) [PMID 27248496, 33961781]; XRCC1 (BioGRID) [PMID 27248496, 33961781]; XRCC5 (BioGRID) [PMID 27248496]; XRCC6 (BioGRID) [PMID 27248496, 33961781]; YAP1 (BioGRID) [PMID 31501420]; YBX1 (BioGRID) [PMID 27248496, 33961781]; YBX3 (BioGRID) [PMID 33961781]; YTHDC2 (BioGRID) [PMID 33961781]; YWHAB (BioGRID) [PMID 27248496]; YWHAQ (BioGRID) [PMID 27248496]; ZC3H8 (BioGRID) [PMID 33961781]; ZCRB1 (BioGRID) [PMID 33961781]; ZFP91 (BioGRID) [PMID 27248496, 33961781].
H2AC4 interacts with ZFR (BioGRID) [PMID 27248496]; ZMYM3 (BioGRID) [PMID 27248496]; ZMYND8 (BioGRID) [PMID 25593309, 27248496]; ZNF395 (IntAct/BioGRID) [PMID 30021884]; ZNF512 (BioGRID) [PMID 27248496, 33961781]; ZNF611 (IntAct/BioGRID) [PMID 30021884]; ZNF638 (BioGRID) [PMID 27248496]; ZNF687 (BioGRID) [PMID 27248496]; ZSCAN30 (IntAct/BioGRID) [PMID 30021884].
H2AC4 is affected by double-stranded DNA (IntAct) [PMID 14681455, 20498094, 21812398, 26694698]; double-stranded DNA fragment (IntAct) [PMID 14681455, 18097444, 23324462].
H2AC4 is in a complex with CENPA (IntAct) [PMID 14681455, 18097444, 23324462]; H2BC11 (IntAct) [PMID 14681455, 18097444, 20498094, 21812398, 23324462, 26694698]; H3-4 (IntAct) [PMID 14681455, 20498094]; H3C1 (IntAct) [PMID 14681455, 21812398]; H3C10 (IntAct) [PMID 14681455, 21812398]; H3C11 (IntAct) [PMID 14681455, 21812398]; H3C12 (IntAct) [PMID 14681455, 21812398]; H3C13 (IntAct) [PMID 14681455, 26694698]; H3C14 (IntAct) [PMID 14681455, 26694698]; H3C15 (IntAct) [PMID 14681455, 26694698]; H3C2 (IntAct) [PMID 14681455, 21812398]; H3C3 (IntAct) [PMID 14681455, 21812398]; H3C4 (IntAct) [PMID 14681455, 21812398]; H3C6 (IntAct) [PMID 14681455, 21812398]; H3C7 (IntAct) [PMID 14681455, 21812398]; H3C8 (IntAct) [PMID 14681455, 21812398]; H4C1 (IntAct) [PMID 14681455, 18097444, 20498094, 21812398, 23324462, 26694698]; H4C11 (IntAct) [PMID 14681455, 18097444, 20498094, 21812398, 23324462, 26694698]; H4C12 (IntAct) [PMID 14681455, 18097444, 20498094, 21812398, 23324462, 26694698]; H4C13 (IntAct) [PMID 14681455, 18097444, 20498094, 21812398, 23324462, 26694698]; H4C14 (IntAct) [PMID 14681455, 18097444, 20498094, 21812398, 23324462, 26694698]; H4C15 (IntAct) [PMID 14681455, 18097444, 20498094, 21812398, 23324462, 26694698]; H4C16 (IntAct) [PMID 14681455, 18097444, 20498094, 21812398, 23324462, 26694698]; H4C2 (IntAct) [PMID 14681455, 18097444, 20498094, 21812398, 23324462, 26694698]; H4C3 (IntAct) [PMID 14681455, 18097444, 20498094, 21812398, 23324462, 26694698].
H2AC4 is in a complex with H4C4 (IntAct) [PMID 14681455, 18097444, 20498094, 21812398, 23324462, 26694698]; H4C5 (IntAct) [PMID 14681455, 18097444, 20498094, 21812398, 23324462, 26694698]; H4C6 (IntAct) [PMID 14681455, 18097444, 20498094, 21812398, 23324462, 26694698]; H4C8 (IntAct) [PMID 14681455, 18097444, 20498094, 21812398, 23324462, 26694698]; H4C9 (IntAct) [PMID 14681455, 18097444, 20498094, 21812398, 23324462, 26694698].